# histone H4K5 deacetylase activity, hydrolytic mechanism

Organism: Saccharomyces cerevisiae S288C
Source: Gene Ontology annotations
Aspect: molecular function
Evidence codes: IDA direct assay

Catalysis of the reaction: histone H4 N6-acetyl-L-lysine (position 5) + H2O = histone H4 L-lysine (position 5) + acetate. This reaction represents the removal of an acetyl group from lysine at position 5 of the histone H4 protein.

Complexes and other annotated entities (1):
- RPD3L histone deacetylase complex: enables, IDA PMID:42152683

Identifier: GO:0180032
Parent terms: is a histone H4K deacetylase activity; is a histone deacetylase activity, hydrolytic mechanism
